# glycine decarboxylation via glycine cleavage system

Organism: Candidozyma auris
Source: Gene Ontology annotations
Aspect: biological process
Evidence codes: IEA electronic annotation

The chemical reactions and pathways resulting in the breakdown of glycine by oxidative cleavage to carbon dioxide, ammonia, and a methylene group, mediated by enzymes of the glycine cleavage complex.

Genes annotated directly (2):
- B9J08_000484: acts upstream of or within, IEA
- CJI97_000484: acts upstream of or within, IEA

Identifier: GO:0019464
Parent terms: is a glycine catabolic process
